Organism: Mus musculus
Source: Alliance of Genome Resources disease annotations
Evidence codes: IEA electronic annotation

Associated genes (2):
- Prl (prolactin): implicated via orthology, IEA based on PRL (Hsa)
- Oxtr (oxytocin receptor): implicated via orthology, IEA based on OXTR (Hsa)

Further genes annotated to more specific terms (6):
Hoxb8, Htr2a, Maoa, Drd4, Comt, Slitrk1

Disease: impulse control disorder
A disease of mental health that involves a failure to resist an impulsive act or behaviour that may be harmful to self or others.
Identifier: DOID:10937
Synonyms: disruptive, impulse control, and conduct disorders
Parent terms: is a disease of mental health
Child terms with annotated genes: trichotillomania (2); Brunner syndrome (1); pathological gambling (3); intermittent explosive disorder (1)
